microRNA set: AC114788.2
Species: Homo sapiens
Database: miEAA, NPInter mature

microRNAs (4):
- hsa-miR-330-3p
- hsa-miR-532-3p
- hsa-miR-874-3p
- hsa-miR-431-5p
